congenital symmetric circumferential skin creases 1
Saccharomyces cerevisiae S288C, Alliance of Genome Resources disease annotations

A multiple benign circumferential skin creases on limbs characterized by folding of excess skin, which leads to ringed creases, primarily of the limbs, intellectual disability, cleft palate, and dysmorphic features that has material basis in heterozygous mutation in the TUBB gene on chromosome 6p21.33.

Identifier: DOID:0112242
Synonyms: CSCSC1; MULTIPLE BENIGN CIRCUMFERENTIAL SKIN CREASES ON LIMBS 1
Parent terms: is a autosomal dominant disease; is a multiple benign circumferential skin creases on limbs
Evidence codes: IEA electronic annotation

Associated genes (1):
- TUB2 (beta-tubulin): implicated via orthology, IEA based on TUBB (Hsa)
